Organism: Caenorhabditis elegans
Source: WormEnrichr library GO Biological Process GeneRIF
Set type: genes linked to the term through PubMed papers that mention both

Genes (28):
unc-103, nrx-1, flp-10, nphp-1, slo-1, flp-20, spe-38, daf-19, cwp-5, flp-12, inpp-5K, lov-1, nphp-4, flp-8, klp-6, pkd-2, sir-2.1, egl-2, daf-12, mapk-15, egl-30, gar-3, egl-46, plep-1, unc-55,
spe-42, lgc-35, seb-3

Set: male mating behavior (GO:0060179)
